ZNF586 (zinc finger protein 586)
Homo sapiens, ChEA3 tissue library, circulatory

Content: genes co-expressed with the factor in samples of this tissue

Co-expressed genes (300):
AC008072.1, CCDC83, USP37, TMEM14EP, DST, TACR2, SMG1P3, CECR7, EBLN2, VPS13D, AACSP1, BTBD18, ZNF814, DPY19L2P2, RP11-203I2.2, ZNF782, ZNF587B, DYNAP, ERVW-1, ZNF808, RP11-701H24.9, DNM1P51, IGFL4, VNN3P, CSPG4P12,
FAM135B, OTULIN, RP11-453N18.1, RP5-1063M23.3, CAPS2, SULT1C5P, CFL1P1, SETMAR, ZNF670-ZNF695, TVP23CP1, RP11-2H8.4, ERVFRD-1, RP11-9J18.1, PIKFYVE, ADGB, UNC80, C4BPB, ZNF445, EFCAB13, AC024560.3, CCDC148, AKR1B15, ZNF549, TAS2R18P, RGSL1,
OLA1P3, PCCA, HSPE1P13, CCDC125, SHPRH, SLC6A20, B4GALNT2, RDH16, MPPED2, ACSM2A, PRSS48, REDIC1, IFNW1, UBR3, RP11-18B3.2, FAM47E, DLG2, ZNF551, EFCAB5, HMGB3P9, ZNF235, NPAP1, RNF115, ZNF106, SMG1,
RICTOR, NPIPB9, HAPSTR1, CTD-2554C21.2, ANKLE1, RP11-188C12.2, TTC34, HMBOX1, STK33, RP11-1060J15.3, RP3-449O17.1, RP11-646I6.3, ZNF529, GGNBP1, ATP8A2P2, TIGD1, AP3B2, PPP5D1P, RP1-37M3.8, RP11-631M6.3, CCDC160, ACSM6, KIAA0825, TLL2, CYSLTR2,
DGKH, TSEN2, FAM135A, COA1, CRLF3, GTF2IP7, NDUFS1, ARHGAP5, ZNF429, CERS6, KRT18P57, ADH4, RANBP17, NXNL2, AMZ1, ZNF154, RP11-629O1.3, HIPK3, RP11-99A14.1, RP11-157K17.5, ZNF141, SLC60A2, APOL4, CHRNA2, ASB4,
MTND4LP9, RAB3IP, CHP2, PLCL2, PDE7A, RP11-277I20.2, RP11-308D16.2, RP11-484L7.2, GOLGA2P5, RPL17P17, FEM1B, AL023806.1, INSYN2A, LINC00680, RP11-274B21.1, CEP192, KMT2C, PANK3, EPPIN, CYB5R4, HTR1DP1, LINC02898, BEST3, DELEC1, TMEM229B,
SYT2, ACOT11, RP11-759F5.1, UTS2B, ZNF562, FAM151B, FGF13, BRWD1, KCNJ13, GADL1, ZNF460, BMS1P17, RP11-455G16.1, KIAA2012, TPH2, TAS2R64P, SCART1, CYB5R5, GALR1, RP11-317F20.2, CRYBG3, NEU3, FNTA, TMC2, SLC22A25,
PTP4A1P3, DYRK1A, ZNF44, ZNF776, LHFPL5, ATAD2B, MCF2L, NR2C2, RP4-593M8.1, CLASP2, JAK2, CLMN, ZNRF2, OXNAD1, ARID2, NBEAL1, AC074367.1, PCNX1, FAM181B, TAC4, AGO2, SERPINA10, AC092881.1, AKAP13, CCDC30,
PALM2AKAP2, PDXDC2P, POFUT3, RP11-278C7.2, ARHGEF12, ASB14, STRN, MAK, TRAPPC3L, RP11-8L18.3, RP11-82O19.2, CTD-2311M21.2, CAP2P1, C8orf34, INPP4B, SYN3, LRRTM2, BIRC6, GOLGA2P11, KALRN, MTRFR, MKLN1, HLA-DPB2, ANKRD20A19P, RP11-216N14.7,
POC1B, SPATA6L, GRIA1, CPN2, CTD-2010I16.1, SMAD2, RP11-820K3.4, TAS2R13, SPDYE5, VPS8, RPL5P13, BCAS3, CCDC171, PTAR1, ELF2, SMG1P1, OR11A1, NPY6RP, TAS2R30, ZNF638, MED13, ZNF160, MUC20, NUDT13, RP4-728D4.3,
ZMYM2, UGT1A7, RP11-311B14.1, PRR4, USP28, ARMC3, HLA-L, CFLAR, LPP, THADA, ZNF788P, WTIP, CSPG4P11, MACROH2A1, ZNF667, KCNB1, SCG3, WDR7, CPLANE1, NUFIP2, AP000350.6, CTB-20D2.1, CHD9, RAPGEF6, RP11-482L11.1,
ZNF264, STARD9, CEP97, DMTF1, CCDC150P1, RP11-124L9.2, AGO3, POLR2J2, BMPR1AP1, ZNF546, HAAO, B3GALNT2, DNHD1, RNF169, ATP10B, RP11-8L18.2, ZNF347, LRIG2, KLRD1, UBR2, ADAM32, USP34, ANKRD36C, PRDM5, ZNF750
